microRNA set: maternal process involved in female pregnancy (GO:0060135)
Species: Homo sapiens
Database: miEAA, GO Annotations indirect mature

microRNAs (48):
- hsa-miR-5694
- hsa-miR-1273h-5p
- hsa-miR-6780a-5p
- hsa-miR-3689c
- hsa-miR-4302
- hsa-miR-34a-5p
- hsa-miR-4755-3p
- hsa-miR-7977
- hsa-miR-6733-3p
- hsa-miR-450a-1-3p
- hsa-miR-520f-3p
- hsa-miR-3689b-3p
- hsa-miR-4728-5p
- hsa-miR-4284
- hsa-miR-221-3p
- hsa-miR-548s
- hsa-miR-6788-5p
- hsa-miR-3122
- hsa-miR-24-3p
- hsa-miR-6799-5p
- hsa-miR-6883-5p
- hsa-miR-6089
- hsa-miR-30c-2-3p
- hsa-miR-30b-3p
- hsa-miR-6893-5p
- hsa-miR-887-5p
- hsa-miR-22-3p
- hsa-miR-1825
- hsa-miR-6513-5p
- hsa-miR-149-3p
- hsa-miR-3689a-3p
- hsa-miR-3187-3p
- hsa-miR-6785-5p
- hsa-miR-335-5p
- hsa-miR-4701-5p
- hsa-miR-4435
- hsa-miR-6808-5p
- hsa-miR-302c-3p
- hsa-miR-5094
- hsa-miR-588
- hsa-miR-6779-5p
- hsa-miR-1827
- hsa-miR-940
- hsa-miR-1251-3p
- hsa-miR-383-5p
- hsa-miR-7106-5p
- hsa-miR-3913-5p
- hsa-miR-30c-1-3p
